Organism: Gallus gallus
Source: Gene Ontology annotations
Aspect: molecular function
Evidence codes: IBA biological aspect of ancestor; IEA electronic annotation; ISS sequence or structural similarity

Genes annotated directly (9):
- GABRA1: contributes to, IBA | enables, IEA; ISS
- GABRA2: enables, IEA
- GABRB2: enables, IEA
- GABRB3: enables, IEA; IBA; ISS
- GABRG2: contributes to, IBA | enables, IEA; ISS
- GABRG3: enables, IEA
- GABRP: enables, IBA; IEA
- GABRR3: enables, IBA
- LOC428967: enables, IBA; IEA

Genes annotated directly: contributes to, IBA | enables, IEA (6):
GABRA3, GABRA4, GABRA5, GABRA6, GABRE, GABRG1

Genes annotated directly: enables, IEA; IBA (4):
GABRQ, GABRR2, GABRD, GABRR1

GO term: GABA-A receptor activity
Combining with the amino acid gamma-aminobutyric acid (GABA, 4-aminobutyrate) to initiate a change in cell activity. GABA-A receptors function as chloride channels.
Identifier: GO:0004890
Synonyms: ionotropic GABA receptor activity
Parent terms: is a GABA receptor activity
